# thrombin-activated receptor signaling pathway

Organism: Sus scrofa
Source: Gene Ontology annotations
Aspect: biological process
Evidence codes: IEA electronic annotation; ISS sequence or structural similarity

A G protein-coupled receptor signaling pathway initiated by thrombin binding to its receptor on the surface of a target cell, and ending with the regulation of a downstream cellular process.

Genes annotated directly (1):
- F2R (coagulation factor II thrombin receptor): involved in, IEA; ISS

Genes annotated directly: involved in, IEA (8):
DGKQ, F2, F2RL1, F2RL2, F2RL3, IQGAP2, PLEK, VPS54

Identifier: GO:0070493
Synonyms: thrombin receptor signaling pathway; thrombin receptor signalling pathway
Parent terms: is a G protein-coupled receptor signaling pathway
